Sturge-Weber syndrome
Mus musculus, Alliance of Genome Resources disease annotations

A vascular disease characterized by intracranial vascular anomaly, leptomeningeal angiomatosis, facial cutaneous vascular malformations, and glaucoma that has material basis in somatic mutation in the GNAQ gene on chromosome 9q21.2.

Identifier: DOID:0111563
Synonyms: angiomatosis oculoorbital-thalamic syndrome; encephalofacial angiomatosis; encephalofacial hemangiomatosis syndrome; encephalotrigeminal angiomatosis; fourth phacomatosis; leptomeningeal angiomatosis
Parent terms: is a hemangioma; is a Neurocutaneous Syndromes; is a Angiomatosis
Evidence codes: IEA electronic annotation

Associated genes (4):
- Fn1 (fibronectin 1): marker via orthology, IEA based on FN1 (Hsa)
- Gnaq (guanine nucleotide binding protein, alpha q polypeptide): implicated via orthology, IEA based on GNAQ (Hsa)
- Mmp2 (matrix metallopeptidase 2): marker via orthology, IEA based on MMP2 (Hsa)
- Mmp9 (matrix metallopeptidase 9): marker via orthology, IEA based on MMP9 (Hsa)
